Gene set: MED22
Species: Homo sapiens
Database: Harmonizome dataset Pathway Commons Protein-Protein Interactions
Description: mediator complex subunit 22. This gene encodes a protein component of the mediator complex, which functions in the regulation of transcription by bridging interactions between gene-specific regulatory factors, RNA polymerase II, and general transcription factors. Alternatively spliced transcript variants encoding different isoforms have been observed. [provided by RefSeq, Jul 2013] (NCBI Entrez Gene Database, 6837)
Link: http://www.ncbi.nlm.nih.gov/gene/6837
Set type: interacting protein
Association: protein-protein associations from low-throughput or high-throughput protein-protein interaction data
Measurement: association by data aggregation

Genes (147):
- ACIN1 (apoptotic chromatin condensation inducer 1)
- AFF4 (ALF transcription elongation factor 4)
- AHCTF1 (AT-hook containing transcription factor 1)
- AIFM1 (apoptosis inducing factor mitochondria associated 1)
- ANAPC1 (anaphase promoting complex subunit 1)
- ANAPC2 (anaphase promoting complex subunit 2)
- ANAPC5 (anaphase promoting complex subunit 5)
- APOD (apolipoprotein D)
- AZGP1 (alpha-2-glycoprotein 1, zinc-binding)
- BAG2 (BAG cochaperone 2)
- CCAR1 (cell division cycle and apoptosis regulator 1)
- CCNC (cyclin C)
- CCT3 (chaperonin containing TCP1 subunit 3)
- CCT4 (chaperonin containing TCP1 subunit 4)
- CDC23 (cell division cycle 23)
- CDK11B (cyclin dependent kinase 11B)
- CDK19 (cyclin dependent kinase 19)
- CDK8 (cyclin dependent kinase 8)
- CHD9 (chromodomain helicase DNA binding protein 9)
- CLU (clusterin)
- CMSS1 (cms1 ribosomal small subunit homolog)
- DCD (dermcidin)
- DDB1 (damage specific DNA binding protein 1)
- DDX20 (DEAD-box helicase 20)
- DDX21 (DExD-box helicase 21)
- DDX31 (DEAD-box helicase 31)
- DDX39B (DExD-box helicase 39B)
- DDX3X (DEAD-box helicase 3 X-linked)
- DDX50 (DExD-box helicase 50)
- DDX52 (DExD-box helicase 52)
- DICER1 (dicer 1, ribonuclease III)
- DIMT1 (DIM1 rRNA methyltransferase and ribosome maturation factor)
- DNAJA1 (DnaJ heat shock protein family (Hsp40) member A1)
- DNALI1 (dynein axonemal light intermediate chain 1)
- DNM2 (dynamin 2)
- EEF1A1 (eukaryotic translation elongation factor 1 alpha 1)
- EIF4A1 (eukaryotic translation initiation factor 4A1)
- ELL2 (elongation factor for RNA polymerase II 2)
- EPAS1 (endothelial PAS domain protein 1)
- ERC1 (ELKS/RAB6-interacting/CAST family member 1)
- EXOC4 (exocyst complex component 4)
- FBL (fibrillarin rRNA 2'-O-methyltransferase)
- FBXW7 (F-box and WD repeat domain containing 7)
- GCN1 (GCN1 activator of EIF2AK4)
- GOLM1 (golgi membrane protein 1)
- GPN3 (GPN-loop GTPase 3)
- HAUS7 (HAUS augmin like complex subunit 7)
- HCFC1 (host cell factor C1)
- HDAC6 (histone deacetylase 6)
- HERC2 (HECT and RLD domain containing E3 ubiquitin protein ligase 2)
- HNRNPF (heterogeneous nuclear ribonucleoprotein F)
- HNRNPM (heterogeneous nuclear ribonucleoprotein M)
- HSPA1L (heat shock protein family A (Hsp70) member 1 like)
- HSPA9 (heat shock protein family A (Hsp70) member 9)
- HSPD1 (heat shock protein family D (Hsp60) member 1)
- IPO4 (importin 4)
- KANSL3 (KAT8 regulatory NSL complex subunit 3)
- KPNA2 (karyopherin subunit alpha 2)
- KPNA4 (karyopherin subunit alpha 4)
- LMNA (lamin A/C)
- LUC7L3 (LUC7 like 3 pre-mRNA splicing factor)
- MED1 (mediator complex subunit 1)
- MED10 (mediator complex subunit 10)
- MED11 (mediator complex subunit 11)
- MED12 (mediator complex subunit 12)
- MED13 (mediator complex subunit 13)
- MED13L (mediator complex subunit 13L)
- MED14 (mediator complex subunit 14)
- MED15 (mediator complex subunit 15)
- MED16 (mediator complex subunit 16)
- MED17 (mediator complex subunit 17)
- MED18 (mediator complex subunit 18)
- MED19 (mediator complex subunit 19)
- MED20 (mediator complex subunit 20)
- MED21 (mediator complex subunit 21)
- MED23 (mediator complex subunit 23)
- MED24 (mediator complex subunit 24)
- MED25 (mediator complex subunit 25)
- MED26 (mediator complex subunit 26)
- MED27 (mediator complex subunit 27)
- MED28 (mediator complex subunit 28)
- MED29 (mediator complex subunit 29)
- MED30 (mediator complex subunit 30)
- MED31 (mediator complex subunit 31)
- MED4 (mediator complex subunit 4)
- MED6 (mediator complex subunit 6)
- MED7 (mediator complex subunit 7)
- MED8 (mediator complex subunit 8)
- MED9 (mediator complex subunit 9)
- MSH6 (mutS homolog 6)
- MYBBP1A (MYB binding protein 1a)
- NOC4L (nucleolar complex associated 4 homolog)
- NOL8 (nucleolar protein 8)
- NOLC1 (nucleolar and coiled-body phosphoprotein 1)
- NONO (non-POU domain containing octamer binding)
- NOP56 (NOP56 ribonucleoprotein)
- NOP58 (NOP58 ribonucleoprotein)
- NPM1 (nucleophosmin 1)
- NUMA1 (nuclear mitotic apparatus protein 1)
- P3H1 (prolyl 3-hydroxylase 1)
- P4HB (prolyl 4-hydroxylase subunit beta)
- PIP (prolactin induced protein)
- PNN (pinin, desmosome associated protein)
- POLR2A (RNA polymerase II subunit A)
- POLR2B (RNA polymerase II subunit B)
- POLR2C (RNA polymerase II subunit C)
- POLR2D (RNA polymerase II subunit D)
- POLR2E (RNA polymerase II, I and III subunit E)
- POLR2F (RNA polymerase II, I and III subunit F)
- POLR2G (RNA polymerase II subunit G)
- POLR2H (RNA polymerase II, I and III subunit H)
- POLR2I (RNA polymerase II subunit I)
- POLR2J (RNA polymerase II subunit J)
- POLR2K (RNA polymerase II, I and III subunit K)
- POLR2L (RNA polymerase II, I and III subunit L)
- PPIG (peptidylprolyl isomerase G)
- PRP4K (pre-mRNA processing factor kinase PRP4K)
- PRPF19 (pre-mRNA processing factor 19)
- PTBP1 (polypyrimidine tract binding protein 1)
- RANGAP1 (Ran GTPase activating protein 1)
- RBM39 (RNA binding motif protein 39)
- RECQL5 (RecQ like helicase 5)
- RNPS1 (RNA binding protein with serine rich domain 1)
- RPAP2 (RNA polymerase II associated protein 2)
- RSL1D1 (ribosomal L1 domain containing 1)
- RUVBL1 (RuvB like AAA ATPase 1)
- SMC4 (structural maintenance of chromosomes 4)
- SMN2 (survival of motor neuron 2, centromeric)
- SNRPD1 (small nuclear ribonucleoprotein D1 polypeptide)
- SOX2 (SRY-box transcription factor 2)
- SRSF3 (serine and arginine rich splicing factor 3)
- TADA2A (transcriptional adaptor 2A)
- TARDBP (TAR DNA binding protein)
- TCOF1 (treacle ribosome biogenesis factor 1)
- THOC7 (THO complex subunit 7)
- TMLHE (trimethyllysine hydroxylase, epsilon)
- TMPO (thymopoietin)
- TRMT112 (tRNA methyltransferase activator subunit 11-2)
- TTN (titin)
- U2SURP (U2 snRNP associated SURP domain containing)
- UBB (ubiquitin B)
- UBC (ubiquitin C)
- UBR5 (ubiquitin protein ligase E3 component n-recognin 5)
- UBTF (upstream binding transcription factor)
- ZBTB9 (zinc finger and BTB domain containing 9)
- ZCCHC10 (zinc finger CCHC-type containing 10)
- ZNF281 (zinc finger protein 281)
